# Aldehyde dehydrogenases (ALDH)

Organism: Homo sapiens
Source: HGNC gene groups

Aldehyde dehydrogenases ( EC 1.2.1.3 ) are a group of enzymes that catalyse the oxidation (dehydrogenation) of aldehydes. To date, nineteen ALDH genes have been identified within the human genome. These genes participate in a wide variety of biological processes including the detoxification of exogenously and endogenously generated aldehydes.

Members (19):
ALDH16A1, ALDH18A1, ALDH1A1, ALDH1A2, ALDH1A3, ALDH1B1, ALDH1L1, ALDH1L2, ALDH2, ALDH3A1, ALDH3A2, ALDH3B1, ALDH3B2, ALDH4A1, ALDH5A1, ALDH6A1, ALDH7A1, ALDH8A1, ALDH9A1

Identifier: HGNC group 398
